pyelonephritis
Saccharomyces cerevisiae S288C, Alliance of Genome Resources disease annotations

Inflammation of the KIDNEY involving the renal parenchyma (the NEPHRONS); KIDNEY PELVIS; and KIDNEY CALICES. It is characterized by ABDOMINAL PAIN; FEVER; NAUSEA; VOMITING; and occasionally DIARRHEA.

Identifier: DOID:11400
Synonyms: Necrotizing Pyelonephritis; Pyelonephritis, Acute Necrotizing
Parent terms: is a interstitial nephritis; is a pyelitis
Evidence codes: IEA electronic annotation

Associated genes (1):
- CYB5 (Cyb5p): marker via orthology, IEA based on Cyb5a (Rno)
